Relations of Homo sapiens USP25 in MSigDB transcription factor motif sets, through Pathway Commons

USP25 has its expression controlled by ESRRA; FOXO4; MEF2A; POU1F1; SOX5; SOX9; STAT5A; STAT5B; ZEB1.